Organism: Mus musculus
Source: Alliance of Genome Resources disease annotations
Evidence codes: IEA electronic annotation; TAS traceable author statement

Associated genes (20):
- Brinp3 (bone morphogenetic protein/retinoic acid inducible neural specific 3): marker via orthology, IEA based on BRINP3 (Hsa)
- Ccl12 (C-C motif chemokine ligand 12): marker via orthology, IEA based on CCL2 (Hsa), CCL7 (Hsa)
- Ccl2 (C-C motif chemokine ligand 2): marker via orthology, IEA based on CCL2 (Hsa)
- Ccl7 (C-C motif chemokine ligand 7): marker via orthology, IEA based on CCL7 (Hsa)
- Ccr2 (C-C motif chemokine receptor 2): marker via orthology, IEA based on CCR2 (Hsa)
- Cd40lg (CD40 ligand): marker via orthology, IEA based on Cd40lg (Rno)
- Cd80 (CD80 antigen): implicated via orthology, IEA based on Cd80 (Rno)
- Cx3cl1 (C-X3-C motif chemokine ligand 1): marker via orthology, IEA based on Cx3cl1 (Rno)
- Dspp (dentin sialophosphoprotein): implicated, TAS (Dspp<tm1Kul>) PMID:22934831
- Il15 (interleukin 15): marker via orthology, IEA based on Il15 (Rno)
- Il16 (interleukin 16): marker via orthology, IEA based on Il16 (Rno)
- Il17a (interleukin 17A): marker via orthology, IEA based on Il17a (Rno)
- Il19 (interleukin 19): marker via orthology, IEA based on Il19 (Rno)
- Il21 (interleukin 21): marker via orthology, IEA based on Il21 (Rno)
- Il24 (interleukin 24): marker via orthology, IEA based on Il24 (Rno)
- Il6 (interleukin 6): implicated via orthology, IEA based on IL6 (Hsa)
- Il7 (interleukin 7): marker via orthology, IEA based on Il7 (Rno)
- Pdgfb (platelet derived growth factor subunit B): marker via orthology, IEA based on Pdgfb (Rno)
- Tnfrsf11b (tumor necrosis factor receptor superfamily, member 11b (osteoprotegerin)): marker via orthology, IEA based on Tnfrsf11b (Rno)
- Vegfa (vascular endothelial growth factor A): marker via orthology, IEA based on Vegfa (Rno)

Further genes annotated to more specific terms (87):
Adrb1, Ager, App, C1ra, C1rb, C1s1, C1s2, Ccr3, Cd14, Cd274, Ciita, Cldn1, Col1a1, Crp, Ctsc, Cxcl12, Cxcl2, Cxcr2, Cxcr4, Cyp1a1, Dab2ip, Dsc1, Dsg1a, Dsg1b, Dsg1c,
Elane, Esr1, Fermt1, Fermt2, Fermt3, Fmod, Gnrh1, Gstm1, Gstm2, Gstm3, Gstm6, Gstt1, Hmgb1, Ifngr1, Il10, Il1a, Il1b, Il1r2, Il1rl1, Il1rn, Il2, Il33, Itgb2, Itgb2l, Kcnk1,
Lbp, Ltc4s, Met, Mir143, Mir155, Mme, Mmp13, Mmp1a, Mmp1b, Mmp2, Mmp3, Mmp9, Nampt, Nes, Ntrk1, Pdcd1, Postn, Ppara, Ppia, Ppp1cb, Rac2, Rest, Ripk3, Shoc2, Sod3,
Sos1, Tbc1d2b, Tbx21, Tlr2, Tlr3, Tlr4, Tlr9, Tnf, Trem1, Vcam1, Vdr, Vip

Disease: periodontal disease
A mouth disease that is relating to or affecting the structures surrounding and supporting the teeth.
Identifier: DOID:3388
Synonyms: disease of supporting structures of teeth; parodontoses; parodontosis; periodontal diseases; periodontium disorder; pyorrhea alveolaris
Parent terms: is a mouth disease
Child terms with annotated genes: Kindler syndrome (3); peri-implant disease (6); gingival disease (8); Papillon-Lefevre disease (1); periodontitis (87); Periapical Diseases (11)
